# glycoprotein biosynthetic process

Organism: Nakaseomyces glabratus CBS 138
Source: Gene Ontology annotations
Aspect: biological process
Evidence codes: IEA electronic annotation; IMP mutant phenotype

The chemical reactions and pathways resulting in the formation of glycoproteins, a protein that contains covalently bound glycose (i.e. monosaccharide) residues; the glycose occurs most commonly as oligosaccharide or fairly small polysaccharide but occasionally as monosaccharide.

Genes annotated directly (1):
- KRE5 (Kre5p): acts upstream of or within, IMP PMID:27548283

Genes annotated directly: acts upstream of or within, IEA (25):
- ALG2 (GDP-Man:Man(1)GlcNAc(2)-PP-dolichol alpha-1,3-mannosyltransferase)
- CAGL0A00209g
- CAGL0B02981g
- CAGL0B03014g
- CAGL0B04565g
- CAGL0C03894g
- CAGL0C03916g
- CAGL0C03938g
- CAGL0C03960g
- CAGL0C03982g
- CAGL0C04004g
- CAGL0C04026g
- CAGL0C04048g
- CAGL0D05742g
- CAGL0G04279g
- CAGL0H09240g
- CAGL0H09262g
- CAGL0I04378g
- CAGL0L08096g
- CAGL0M05489g
- CAGL0M05841g
- CAGL0M06787g
- CAGL0M07381g
- KRE2 (alpha-1,2-mannosyltransferase KRE2)
- OCH1 (initiation-specific alpha-1,6-mannosyltransferase)

Further genes annotated to more specific terms (19):
CAGL0J04378g CAGL0A04587g CAGL0C01727g CWH41 ALG5 VRG4 MNN11 ALG6 CAGL0F00759g CAGL0E04180g CAGL0M00220g CAGL0L02365g CAGL0L01243g ANP1 CAGL0D01122g CAGL0L07172g CAGL0L07216g CAGL0L06556g MNN2

Identifier: GO:0009101
Synonyms: glycoprotein anabolism; glycoprotein biosynthesis; glycoprotein formation; glycoprotein synthesis
Parent terms: is a macromolecule biosynthetic process; is a glycoprotein metabolic process; is a carbohydrate derivative biosynthetic process
Child terms with annotated genes: protein N-linked glycosylation (13); N-glycan processing (1); protein O-linked glycosylation (3); cell wall glycoprotein biosynthetic process (6)
